D-serine ammonia-lyase activity
Caenorhabditis elegans, Gene Ontology annotations

Catalysis of the reaction: D-serine = pyruvate + NH4+.

Identifier: GO:0008721
Parent terms: is a ammonia-lyase activity
Aspect: molecular function
Evidence codes: IEA electronic annotation

Genes annotated directly (2):
- serr-1 (Serine racemase): enables, IEA
- Y51H7C.9 (Serine racemase): enables, IEA
